# Pelger-Huet anomaly

Organism: Homo sapiens
Source: Enrichr library Rare Diseases AutoRIF ARCHS4 Predictions
Set type: genes associated with a disease
Resource: https://amp.pharm.mssm.edu/geneshot/

Genes (200):
TYK2, CLUH, KIFC1, GAA, EEF2, BLTP2, EIF4G1, UNC13D, INCENP, PCNX3, MAML1, BAZ2A, SNRNP200, REXO1, SUPT6H, INPPL1, MOGS, PBX2, APH1A, AKT1, POM121, DIAPH1, XAB2, TRIM25, ARHGAP4,
TATDN2, TKT, MCM5, GATAD2A, GCN1, FLII, IGF2R, DOCK2, SLC4A2, FUS, UPF1, DNM2, NOP14, NRROS, VARS1, RNF169, NUP188, PRPF8, CAD, RNF40, DIDO1, DENND4B, TRRAP, EIF4B, CSNK1G2,
CALR, ATXN7L3, ELF4, HCFC1, UBTF, MCM3AP, LRRC59, HUWE1, ATXN2L, MAZ, MACROH2A1, ADAR, CAPN15, PPP6R1, AP1B1, POLD1, TRAPPC10, UBR4, MAN2B1, ZNF592, PRKDC, EHBP1L1, PHRF1, LRPPRC, TRIM28,
ACIN1, SENP3, INTS1, NUP98, KHNYN, SYMPK, GRK6, ANAPC2, SRRM2, NOP9, LDB1, EML3, SRRT, TOPBP1, NCAPD3, DHX38, ARHGEF2, TAOK2, HNRNPU, HIRA, TRAF7, MCM7, MYBBP1A, POLG, KDM5C,
PES1, E2F1, KLF16, KHSRP, MCM4, DHX37, SKIC2, CPSF7, MYO9B, DHX9, CHD4, DAZAP1, BAG6, SSRP1, NUP205, CNOT3, WDR81, PRKCSH, SND1, IRAK1, PLCB2, OGFR, SRCAP, U2AF2, PICALM,
FAM120A, ZDHHC5, NUP210, AHCY, HDAC1, NDOR1, SEPTIN9, YBX1, LONP1, FBRS, NACC1, RAPGEF1, KDM2A, GAK, GRK2, KPNB1, RCC2, DDX54, POLE, SH3BP1, PGD, SART1, RAB35, GANAB, RP11-488L18.4,
RAVER1, TAF15, PRRC2A, NUP153, CSK, SF1, TLN1, SMG5, ABCC1, CNOT1, CLASRP, ISY1-RAB43, TRIP12, SZRD1, MTA2, TACC3, PRPF19, TTC7A, ARAP1, TBC1D2B, HNRNPL, USP19, MCM2, CERS2, SMCR8,
DCAF15, RPS6KA1, HDGF, SMARCD2, HNRNPA3, NCAPD2, CMTR1, NCKAP1L, CLCN7, EIF3B, RTEL1, CCAR2, SEC24C, CPSF1, HTT, KDM3B, SP1, CHST11, SEC16A, ACTR2, ILF3, PTBP1, PIEZO1, LMNB1, HNRNPUL1
